# Paraneoplastic Neurologic Disorders

Organism: Homo sapiens
Source: Enrichr library Rare Diseases AutoRIF ARCHS4 Predictions
Set type: genes associated with a disease
Resource: https://amp.pharm.mssm.edu/geneshot/

Genes (200):
MAPKAPK2, CRTC1, CLIP2, FAM131B, PHYHIP, ZMIZ2, SUN2, THRA, TMEM127, TUBB4A, TNFAIP2, PPP6R2, HPCAL4, IQSEC1, DNAJB2, MGRN1, KCNJ10, N4BP1, NCS1, TTYH2, ARAP1, ATP2B2, RASSF2, TOLLIP, APLP1,
NDRG4, SYT11, CCR5, NCDN, PLEKHM2, AGAP2, PDZD4, ARL8A, YWHAH, CLSTN3, PAFAH1B1, MAPK8IP3, DAGLA, MAP1A, TNIP1, PILRA, SNAP25, BRSK1, MBP, ARHGEF11, FAM168A, WDTC1, ITM2B, KIF3C, SRC,
OSCAR, SV2B, MINK1, ABCA2, MAPK8IP1, VAMP2, ITPKB, KCNA2, OGFRL1, CBX7, KIF1B, SLC1A2, CLIP3, GRINA, SIK3, SBNO2, SPOCK2, GPRC5B, PLEKHB1, KIAA0513, SLC22A17, PAQR6, TP53INP2, MTURN, SCAMP5,
SLC12A5, ATP1A3, USF2, ABR, NRXN2, STX1B, NAPA, NINJ1, RIMS3, RAB6B, CYTH1, APBB1, PPP2R5B, KDM6B, PIK3R5, BSN, CEND1, LYNX1, CAMKK2, CALM3, SPTAN1, RAB3A, B3GAT1, NDRG2, PLEKHO1,
YWHAG, TLE5, TMEM151B, LGI3, TNK2, MADD, NDFIP1, KCNJ9, AMPD3, STK40, SPTBN4, OGFR, SLC15A3, GDI1, GAS7, ATP6V1B2, TMEM63B, HIVEP2, HELZ2, WBP2, PPP1R9B, ATXN7L3, CAMTA2, KCNAB2, LMTK1,
RAPGEF1, TRAF1, ZER1, CHST15, KCNC1, NFKB2, DHX58, GRK2, SYP, ACSL1, GABBR1, KLF13, RALGDS, RNF19B, GNAO1, SMAP2, EPB41L3, GRIN1, GRAMD1A, EHD1, TNFRSF1B, ACAP3, DGKZ, PPP3R1, STMN3,
DNM1, SBF1, RAB11B, IGSF8, SIRPA, TAP1, MAPRE3, KCNQ2, CHMP4B, CAMK2A, ASPNAT, ZNF710, CADM3, DENND5A, MYO9B, SYN1, KIF5A, TSC22D4, LMTK3, RP5-1187M17.10, GAK, PIP5K1C, DNAJC5, PI4KA, SLC6A1,
TPPP, DLG4, KIF1A, HCK, PFKFB3, ITPK1, FAIM2, BCL3, ARHGEF10L, SLC8A2, TECPR2, DNAJC6, TOM1, LILRB2, PSAP, SNN, STXBP1, PTK2B, SYN2, ARHGEF2, AGAP3, IDS, SEPTIN4, GNB1, ITGAX
